Curated Gene Ontology annotations of one organism
Evidence codes: IPI physical interaction

identical protein binding (molecular function, GO:0042802)
- O10693 (Polyhedrin): enables, IPI with UniProtKB:O10693 PMID:17330045

Organism: Bombyx mori cypovirus 1
